Organism: Homo sapiens
Source: Gene Ontology annotations
Aspect: biological process
Evidence codes: IDA direct assay; IMP mutant phenotype

Genes annotated directly (2):
- ALKBH1 (alkB homolog 1, histone H2A dioxygenase): involved in, IMP PMID:27745969
- METTL18 (methyltransferase 18, RPL3 N3(tau)-histidine): involved in, IDA PMID:35674491

Further genes annotated to more specific terms (13):
AARS1, CPEB2, CPEB3, EEF1AKMT1, EEF1AKMT2, EEF2KMT, EIF4A3, EIF5A, RACK1, SHFL, SMYD5, SRP9, USP16

GO term: regulation of translational elongation
Any process that modulates the frequency, rate, extent or accuracy of translational elongation.
Identifier: GO:0006448
Parent terms: is a regulation of translation
Regulates: regulates translational elongation
Child terms with annotated genes: negative regulation of translational elongation (6); positive regulation of translational elongation (6); regulation of cytoplasmic translational elongation (4); regulation of selenocysteine incorporation (1); regulation of translational frameshifting (2)
